GO term: transverse filament
Species: Mus musculus
Database: Gene Ontology annotations
Description: A structural unit of the synaptonemal complex that spans the regions between the lateral elements and connects them.
Identifier: GO:0000802
Parent terms: is a cellular anatomical structure; part of synaptonemal complex
Aspect: cellular component
Evidence codes: IBA biological aspect of ancestor; IDA direct assay; ISO sequence orthology

Genes annotated directly (3):
- Stag3 (STAG3 cohesin complex component): located in, IDA (part of primary oocyte; part of germ cell of ovary) PMID:15870106
- Sycp3 (synaptonemal complex protein 3): located in, IDA (part of primary oocyte; part of germ cell of ovary) PMID:15870106
- Sycp1 (synaptonemal complex protein 1): is active in, IBA | located in, IDA (part of primary oocyte; part of germ cell of ovary) PMID:15870106; IDA (part of spermatocyte) PMID:18283110; IDA PMID:21539824; IDA (part of spermatocyte) PMID:22711701; 1 more
